Gene list: TG(18:1(9Z)/20:4(8Z,11Z,14Z,17Z)/22:2(13Z,16Z))
Species: Homo sapiens
Database: Harmonizome dataset HMDB Metabolites of Enzymes
Link: http://www.hmdb.ca/metabolites/HMDB50211
Set type: metabolite
Association: protein-metabolite associations by manual literature curation
Measurement: association by literature curation

Genes (34):
LIPE, APOC3, CETP, CPT1B, CEL, LIPC, APOB, MOGAT3, CPT2, PNLIP, LIPF, PNPLA4, PNPLA3, APOA4, SLC27A1, MOGAT2, DGAT1, MOGAT1, LIPA, PLB1, APOA1, CES1, DGAT2, PNLIPRP2, APOA5,
MGLL, MTTP, PNLIPRP1, LIPG, CPT1A, P4HB, CD36, LPL, APOE
